Rh deficiency syndrome ORPHA:71275
Homo sapiens, Enrichr library Orphanet Augmented 2021

Set type: genes associated with a disease
Resource: http://www.orphadata.org/

Genes (100):
ABCC13, AC104389, ACRBP, AHSP, ALAS2, ALOX12, ANK1, ANKRD55, AQP10, BEND2, BTK, BTNL10P, C11orf21, C3orf86P, C9orf78, CA1, CASS4, CCNDBP1, CD46P1, CEACAM8, CFAP161, CLEC1B, CR1, CR1L, DEFA1,
DEFA3, DEFA4, DUSP21, DYTN, EPB42, FBXO7, GAB3, GATA1, GFI1B, GMFG, GP6, GP9, GRAP2, GYPA, GYPB, GYPE, HBA1, HBA2, HBBP1, HBD, HBG1, HBG2, HBM, HBQ1, HBZ,
HEMGN, ICAM4, IFIT1B, IL40, ITGA2B, KEL, KLF1, LGALS12, LY6G6E, LY6G6F, LYL1, MFSD2B, MPIG6B, MPP1, MS4A3, MYL4, NFE2, OR2W3, OR51AB1P, OR52A5, P2RX1, PADI4, PAGE2B, PF4, PIK3CG,
PPBP, PRG2, RASGRP4, RGS18, RHAG, RHCE, RHD, SCLT1, SIGLEC26P, SLC25A37, SLC4A1, SLFN14, SOFU1, SPN, SPTA1, SPTB, TAL1, TANGO2, TMEM91, TREML2, TRIM10, TRIM58, TSPAN32, TUBB1, USP15
